MP:0005659 decreased susceptibility to diet-induced obesity
Mus musculus, Enrichr library MGI Mammalian Phenotype 2017

Set type: genes associated with a phenotype

Genes (99):
- Abcg1 (ATP binding cassette subfamily G member 1)
- Adcy3 (adenylate cyclase 3)
- Adipor2 (adiponectin receptor 2)
- Aebp1 (AE binding protein 1)
- Agtr2 (angiotensin II receptor, type 2)
- Ahnak (AHNAK nucleoprotein)
- Ahsg (alpha-2-HS-glycoprotein)
- Akt1 (Akt serine/threonine kinase 1)
- Akt2 (Akt serine/threonine kinase 2)
- Arhgef11 (Rho guanine nucleotide exchange factor 11)
- Arid5b (AT-rich interaction domain 5B)
- Bcat2 (branched chain aminotransferase 2, mitochondrial)
- Bmal1 (basic helix-loop-helix ARNT like 1)
- Cacna1b (calcium channel, voltage-dependent, N type, alpha 1B subunit)
- Cacna1g (calcium channel, voltage-dependent, T type, alpha 1G subunit)
- Camkk2 (calcium/calmodulin-dependent protein kinase kinase 2, beta)
- Cav1 (caveolin 1, caveolae protein)
- Cbl (Cbl proto-oncogene)
- Cers6 (ceramide synthase 6)
- Cidec (cell death-inducing DFFA-like effector c)
- Cnot3 (CCR4-NOT transcription complex, subunit 3)
- Cnr1 (cannabinoid receptor 1)
- Col1a1 (collagen, type I, alpha 1)
- Col5a3 (collagen, type V, alpha 3)
- Crbn (cereblon)
- Dgat1 (diacylglycerol O-acyltransferase 1)
- Dusp1 (dual specificity phosphatase 1)
- Esrra (estrogen related receptor, alpha)
- Fabp2 (fatty acid binding protein 2, intestinal)
- Fabp5 (fatty acid binding protein 5, epidermal)
- Foxs1 (forkhead box S1)
- Fto (FTO alpha-ketoglutarate dependent dioxygenase)
- G0s2 (G0/G1 switch gene 2)
- Galp (galanin-like peptide)
- Gatm (glycine amidinotransferase (L-arginine:glycine amidinotransferase))
- Gcgr (glucagon receptor)
- Gdf3 (growth differentiation factor 3)
- Ghsr (growth hormone secretagogue receptor)
- Gpat3 (glycerol-3-phosphate acyltransferase 3)
- Gpr21 (G protein-coupled receptor 21)
- Gpr50 (G-protein-coupled receptor 50)
- Hadh (hydroxyacyl-Coenzyme A dehydrogenase)
- Hmga2 (high mobility group AT-hook 2)
- Inpp5k (inositol polyphosphate 5-phosphatase K)
- Inppl1 (inositol polyphosphate phosphatase-like 1)
- Irx3 (Iroquois related homeobox 3)
- Kcna3 (potassium voltage-gated channel, shaker-related subfamily, member 3)
- Kcnj11 (potassium inwardly rectifying channel, subfamily J, member 11)
- Lclat1 (lysocardiolipin acyltransferase 1)
- Lrp6 (low density lipoprotein receptor-related protein 6)
- Maf1 (MAF1 homolog, negative regulator of RNA polymerase III)
- Mapk13 (mitogen-activated protein kinase 13)
- Mapk8 (mitogen-activated protein kinase 8)
- Mark2 (MAP/microtubule affinity regulating kinase 2)
- Mark3 (MAP/microtubule affinity regulating kinase 3)
- Mchr1 (melanin-concentrating hormone receptor 1)
- Mfsd2a (MFSD2 lysolipid transporter A, lysophospholipid)
- Mogat2 (monoacylglycerol O-acyltransferase 2)
- Mtm1 (X-linked myotubular myopathy gene 1)
- Ncoa3 (nuclear receptor coactivator 3)
- Ncor1 (nuclear receptor co-repressor 1)
- Noct (nocturnin)
- Nr2c2 (nuclear receptor subfamily 2, group C, member 2)
- Pask (PAS domain containing serine/threonine kinase)
- Pde10a (phosphodiesterase 10A)
- Plin1 (perilipin 1)
- Plin2 (perilipin 2)
- Pnlip (pancreatic lipase)
- Pnrc2 (proline-rich nuclear receptor coactivator 2)
- Pparg (peroxisome proliferator activated receptor gamma)
- Ppargc1a (peroxisome proliferative activated receptor, gamma, coactivator 1 alpha)
- Prcp (prolylcarboxypeptidase (angiotensinase C))
- Prkab1 (protein kinase, AMP-activated, beta 1 non-catalytic subunit)
- Prkar2b (protein kinase, cAMP dependent regulatory, type II beta)
- Ptpn1 (protein tyrosine phosphatase, non-receptor type 1)
- Ptpn11 (protein tyrosine phosphatase, non-receptor type 11)
- PTPRVP
- Ranbp2 (RAN binding protein 2)
- Rcan2 (regulator of calcineurin 2)
- Rln3 (relaxin 3)
- Rock2 (Rho-associated coiled-coil containing protein kinase 2)
- Samd4 (sterile alpha motif domain containing 4)
- Scd1 (stearoyl-Coenzyme A desaturase 1)
- Sdc3 (syndecan 3)
- Sertad2 (SERTA domain containing 2)
- Sgms2 (sphingomyelin synthase 2)
- Sik3 (SIK family kinase 3)
- Slc13a5 (solute carrier family 13 (sodium-dependent citrate transporter), member 5)
- Slc25a25 (solute carrier family 25 (mitochondrial carrier, phosphate carrier), member 25)
- Slc27a5 (solute carrier family 27 (fatty acid transporter), member 5)
- Slurp1 (secreted Ly6/Plaur domain containing 1)
- Snord116 (small nucleolar RNA, C/D box 116 cluster)
- Socs3 (suppressor of cytokine signaling 3)
- Sra1 (steroid receptor RNA activator 1)
- Tbc1d1 (TBC1 domain family, member 1)
- THUMPD3-AS1
- Tnf (tumor necrosis factor)
- Trpv1 (transient receptor potential cation channel, subfamily V, member 1)
- Ucp1 (uncoupling protein 1 (mitochondrial, proton carrier))
